Organism: Homo sapiens
Source: Enrichr library Rare Diseases AutoRIF Gene Lists
Set type: genes associated with a disease
Resource: https://amp.pharm.mssm.edu/geneshot/

Genes (234):
AP2S1, PTH, C4A, TSGA10, CYP2C9, STAT5B, CSAD, POLE, IL1RN, G6PD, PRKN, BMP2, GPT, HLA-B, BMP4, HSPA8, GDF9, MMUT, CYP27B1, TMPRSS6, CASP3, TMPRSS3, CGA, PGD, LARS1,
PDCD1, IL10, HLA-C, KIT, TGM4, NTM, MAK, ECE2, AICDA, SCT, GALE, AIRE, CDK9, CARD11, CCR6, FOXP3, TPO, MSC, HLA-A, TAC1, EGFR, BACH2, CD7, CD80, FYN,
RELB, IDE, ICOS, CLEC16A, HOXA10, PDILT, SSB, TAP2, KY, CRYAA, CXCL12, PRDX2, DEAF1, TPH2, TNFSF13B, TAP1, FH, FAH, CYP11A1, BPIFB1, BMP15, MGA, PWP2, HLA-DRB1, TAT,
CDR1, CYP3A4, RC3H1, ERG, GATD3, POU1F1, IGFBP3, CD5, PIAS1, PRF1, AIP, MYD88, STAT4, AMHR2, MUSK, CIITA, ING2, ATP4A, CBL, ATP4B, HLA-DQB1, HDC, IL12RB1, CD86, CD83,
CIC, CYP19A1, CD28, MYH9, PNP, CYP2E1, PAH, CCR7, LTB, GATA3, CYP3A5, FMR1, EDA, DAXX, STAT1, CD1D, PTPN22, INHBB, POMC, SLC7A9, PGA3, CYP1A1, TBCE, CD69, CD19,
SP100, INS, CDR2, CYP2B6, RHO, VDR, TLR3, APCS, CAST, TDRD6, SRI, CXCR3, INSM2, GCM2, IL17A, CYP2D6, BAD, FYB1, CYP1A2, PRL, TBX1, PML, IL17RA, CYP2A6, IKBKG,
ITCH, HLA-DRA, VWF, PFKL, HLA-DQA1, IGFBP1, COL6A1, TRH, DNMT3B, CASR, STAT3, CREBBP, SMS, ASL, OTC, DNMT1, UBE3A, GHRH, KRT1, IFIH1, KCNRG, SP140, CFAP410, APC, HLA-DPB1,
OLAH, BAX, CD226, NLRP5, TNF, GAN, PALM, ATRX, BRCA2, LTBR, HBA1, USH1C, IL15, FAS, REN, SOX10, BRCA1, UBB, RAG1, SHBG, CD40, CD14, SP110, CD46, MAL,
TPH1, IL17C, MICA, CD274, GNA11, C3, HP, CXCL10, COL6A2, MX1, SOX9, IKBKB, MAGEB2, TG, PURA, CBLB, CD68, CARD9, SLA, CD4, PDIA2, CCR4, CTLA4, PTPRN, LTA,
NUCLEOLIN, IL2RA, CYP17A1, IL17F, KRT14, CNTNAP2, BCR, IL7, SYK

Set: Autoimmune polyglandular syndrome type 1
